abnormal hematopoietic stem cell morphology
Mus musculus (genes given as human orthologs), Harmonizome dataset MPO Gene-Phenotype Associations

any structural anomaly or number of the multipotent, self-renewing stem cells found in the bone marrow, yolk sac and the fetal liver; HSCs give rise to all the types of both the myeloid and lymphoid cell lineages (Mammalian Phenotype Ontology, MP_0004808)

Link: http://www.informatics.jax.org/searches/Phat.cgi?id=MP:0004808
Set type: phenotype
Association: gene-phenotype associations from phenotyping studies of knockout mice
Measurement: association by various assays depending on phenotype

Genes (77):
FOXO3, BCR, HOXA9, CBL, CBFB, ARID4A, RUNX1, ETV2, SPP1, KMT2A, SCMH1, GATA2, CSF3R, CSF1, ATR, PER2, RPL27A, SIPA1, CEBPA, MAN2A1, LIG4, KAT6A, BCL11A, PHC1, ARHGAP1,
ITGA2B, NCOR2, MYCN, TAL1, NPM1, ASXL1, RASSF2, TP53, ADAR, KDM5A, CREBBP, SH2B3, TACC3, JAM2, ID1, HAX1, TCF3, JAK3, KMT2E, ELF4, MECOM, MMP9, CDK6, CXCL12, TET2,
PRKDC, MYB, ERCC1, MATK, RAPGEF2, CDKN1A, IL6ST, FLT3LG, SOX17, PCLAF, ARID3A, LIF, ERG, SPI1, MPL, BRD1, PFKM, ZFX, GFI1, CTC1, MSI2, GIMAP1-GIMAP5, ARID1A, EGR1, TCEA1,
MBTD1, FLT1
